Disease: Usher syndrome type 2A
Species: Homo sapiens
Database: Alliance of Genome Resources disease annotations
Description: An Usher syndrome type 2 characterized by moderate to severe sensorineural hearing loss, mainly affecting perception of high frequency sounds and progressive retinitis pigmentosa that has material basis in homozygous or compound heterozygous mutation in the USH2A gene on chromosome 1q41.
Identifier: DOID:0110838
Synonyms: USH2A; Usher syndrome, type IIA
Parent terms: is a Usher syndrome type 2
Evidence codes: IAGP association of genotype and phenotype; IEA electronic annotation

Associated genes (2):
- PDZD7 (PDZ domain containing 7): implicated, IAGP
- USH2A (usherin): implicated, IAGP; IAGP PMID:10729113; IAGP PMID:9624053 | implicated via orthology, IEA based on Ush2a (Mmu), ush2a (Dre)
